Gene list: Post Mi
Species: Homo sapiens
Database: Harmonizome dataset DisGeNET Gene-Phenotype Associations
Link: https://www.disgenet.org/browser/0/1/0/C0856742
Set type: phenotype
Association: gene-phenotype associations curated from genetic association studies
Measurement: genetic association by data aggregation from genome-wide association and other genetic association studies

Genes (187):
ACE, ACR, ADA, ADM2, ADRB2, AHSA1, AIMP2, ALDH2, AMPD1, APLN, APLNR, APP, AREG, ARG1, ATM, ATP2B4, AVP, B2M, BCL2, BMI1, BMP4, BTK, C1QTNF9, CAD, CALM2,
CASP1, CAT, CCL2, CCL21, CCN4, CCND1, CCR7, CDKN1B, CDKN2A, CELF1, CFLAR, CHAF1A, CHRM3, CLEC1B, CLEC4E, CNPY2, CPVL, CRK, CRP, CS, CSF3, CTSK, CXCL12, CXCL9, CYP2C19,
CYP2J2, DDIT4, DES, E2F1, ECM1, EGLN3, ELN, EPHB2, FAP, FBXO32, FGF16, FGF21, FLT1, FOXO3, FOXO4, FPR2, FSTL1, FUS, GABPA, GDF1, GLO1, GORASP1, GRAP2, GRK2, HDC,
HGF, HIF1A, HIPK3, HMGB1, HMOX1, IFNA1, IFNA13, IFNG, IGF1, IL10, IL19, IL1A, IL1B, IL22, IL33, IL38, ILK, IRF3, ISL1, JPH2, KAT2B, KCNK2, KDM3A, LATS1, LCN2,
LGALS3, LMNA, LTBP1, MAPK1, MAPK14, MAPK3, MGP, MMP14, MMP2, MMP9, MMRN1, MPO, MSTN, MT-CO1, MT-CO2, NES, NFE2L2, NGF, NOS3, NOTCH3, NPPB, NR3C2, NRG1, NT5E, OGA,
PADI4, PARP1, PCSK9, PDPN, PF4, PLD1, PLN, PNMT, POLDIP2, PON1, POSTN, PPARG, PPARGC1A, PPM1L, PROM1, PTGES, PTGS1, PTGS2, PTK2, RAPGEF3, RCAN1, RELA, RGS5, RNF19A, SCT,
SELP, SFRP2, SIRT3, SLC4A4, SMN1, SMN2, SOD2, SPP1, STAT3, STAT6, SYT1, TAC1, TADA1, TET1, TFAM, TGFB1, TIMP1, TIMP2, TIMP3, TIMP4, TINAGL1, TLR4, TLR7, TNC, TNF,
TNFRSF11B, TOMM70, TP53, TRPV2, TSPO, UCP2, UCP3, VEGFA, VHLL, VWF, WNK1, WT1
